# guanine catabolic process

Organism: Saccharomyces cerevisiae S288C
Source: Gene Ontology annotations
Aspect: biological process
Evidence codes: IBA biological aspect of ancestor; IDA direct assay; IEA electronic annotation

The chemical reactions and pathways resulting in the breakdown of guanine, 2-amino-6-hydroxypurine, a purine that is one of the five main bases found in nucleic acids and a component of a number of phosphorylated guanosine derivatives whose metabolic or regulatory functions are important.

Genes annotated directly (1):
- GUD1 (guanine deaminase): involved in, IDA PMID:10542258; IEA; IBA

Identifier: GO:0006147
Synonyms: guanine breakdown; guanine catabolism; guanine degradation
Parent terms: is a purine nucleobase catabolic process; is a guanine metabolic process
